Phenotype: distended abdomen
Species: Mus musculus
Database: Mouse Genome Informatics, Mammalian Phenotype annotations of single-gene genotypes
Description: abdomen appears curved outward or swollen
Identifier: MP:0001270
Synonyms: bulging abdomen; protruding abdomen
Parent terms: is a growth/size/body region phenotype
Child terms with annotated genes: meteorism (22)

Genes whose perturbation gives this phenotype (55):
- Acan (aggrecan): Acan<cmd>/Acan<cmd> PMID:632744; Acan<cmd-Bc>/Acan<cmd-Bc> PMID:10594233
- Aebp2 (AE binding protein 2): Aebp2<Gt(BC0681)Wtsi>/Aebp2<+> PMID:21949878
- Agpat2 (1-acylglycerol-3-phosphate O-acyltransferase 2): Agpat2<Gt(OST438470)Lex>/Agpat2<Gt(OST438470)Lex> PMID:21051554
- Aqp2 (aquaporin 2): Aqp2<cph>/Aqp2<cph> PMID:16641094
- Arl3 (ADP-ribosylation factor-like 3): Arl3<Gt(OST263303)Lex>/Arl3<Gt(OST263303)Lex> PMID:16565502
- Bicc1 (BicC family RNA binding protein 1): Bicc1<jcpk-bpk>/Bicc1<jcpk-bpk> PMID:8341011; Bicc1<jcpk-bpk>/Bicc1<jcpk-bpk> PMID:8887273; Bicc1<jcpk>/Bicc1<jcpk-bpk> PMID:8887273; 1 more
- bpck: bpck/bpck PMID:19211713
- can (cartilage anomaly): can/can PMID:5548212
- Cftr (CF transmembrane conductance regulator): Cftr<tm1Unc>/Cftr<tm1Unc> PMID:1380723; Cftr<tm1Bay>/Cftr<tm1Bay> PMID:7505691
- Chrna3 (cholinergic receptor, nicotinic, alpha polypeptide 3): Chrna3<tm1Bay>/Chrna3<tm1Bay> PMID:10318955
- Col2a1 (collagen, type II, alpha 1): Col2a1<tm1Dshh>/Col2a1<tm1Dshh> PMID:24475193
- Creb3l2 (cAMP responsive element binding protein 3-like 2): Creb3l2<tm1Kaim>/Creb3l2<tm1Kaim> PMID:19767744
- Cys1 (cystin 1): Cys1<cpk>/Cys1<cpk> PMID:7062441; Cys1<cpk>/Cys1<cpk> PMID:6624875
- Dlg1 (discs large MAGUK scaffold protein 1): Dlg1<Gt(gt1.8geo)1Ber>/Dlg1<Gt(gt1.8geo)1Ber> PMID:11238884
- Dlx2 (distal-less homeobox 2): Dlx2<tm1Fsh>/Dlx2<tm1Fsh> PMID:12902388
- Dlx5 (distal-less homeobox 5): Dlx5<tm1Levi>/Dlx5<tm1Levi> PMID:10433909
- dup (dumpy-Oda): dup/dup
- Epha1 (Eph receptor A1): Epha1<tm1Sld>/Epha1<tm1Sld> PMID:18802966
- Fam20c (FAM20C, golgi associated secretory pathway kinase): Fam20c<tm1Lex>/Fam20c<tm1Lex> PMID:22732358
- Fech (ferrochelatase): Fech<m1Pas>/Fech<m1Pas> PMID:1939658
- Fes (Fes proto-oncogene, tyrosine kinase): Fes<tm2Mcs>/Fes<+> PMID:11977979
- Fezf1 (Fez family zinc finger 1): Fezf1<tm1Taku>/Fezf1<tm1Taku> PMID:19479999
- Foxp3 (forkhead box P3): Foxp3<sf>/Y PMID:2053595
- Gad1 (glutamate decarboxylase 1): Gad1<tm1Oba>/Gad1<tm1Oba> PMID:9177246
- Gpc3 (glypican 3): Gpc3<tm1Arge>/Y PMID:11846487
- Hoxa3 (homeobox A3): Hoxa3<tm1Mrc>/Hoxa3<tm1Mrc> PMID:20498049; Hoxa3<tm1Nrm>/Hoxa3<tm1Mrc> PMID:20498049
- Isl2 (insulin related protein 2 (islet 2)): Isl2<tm2Slp>/Isl2<tm2Slp> PMID:14766174
- Itpkb (inositol 1,4,5-trisphosphate 3-kinase B): Itpkb<tm1Ssch>/Itpkb<tm1Ssch> PMID:14517551
- Kit (Kit proto-oncogene receptor tyrosine kinase): Kit<tm1Bpr>/Kit<tm1Bpr> PMID:16061643
- Lgr5 (leucine rich repeat containing G protein coupled receptor 5): Lgr5<tm1Ah>/Lgr5<tm1Ah> PMID:15509778; Lgr5<tm1Ah>/Lgr5<tm1Ah> PMID:17934449
- Lpin1 (lipin 1): Lpin1<fld>/Lpin1<fld> PMID:2050689
- Mcoln1 (mucolipin 1): Mcoln1<tm1Sasl>/Mcoln1<tm1Sasl> PMID:17924347
- Naglu (alpha-N-acetylglucosaminidase (Sanfilippo disease IIIB)): Naglu<tm1Efn>/Naglu<tm1Efn> PMID:10588735
- Nmnat2 (nicotinamide nucleotide adenylyltransferase 2): Nmnat2<Tn(sb-Tyr)2172.P9KK4BOve>/Nmnat2<Tn(sb-Tyr)2172.P9KK4BOve> PMID:23082226
- Nphp3 (nephronophthisis 3 (adolescent)): Nphp3<pcy>/Nphp3<pcy> PMID:3712587
- Npr2 (natriuretic peptide receptor 2): Npr2<cn>/Npr2<cn> PMID:5713631
- Pax9 (paired box 9): Pax9<tm1Rbal>/Pax9<tm1Rbal> PMID:9732271
- Pkd1 (polycystin 1, transient receptor potential channel interacting): Pkd1<tm1Djmp>/Pkd1<tm1Djmp> PMID:15496422; Pkd1<tm1Jzh>/Pkd1<tm1Jzh> PMID:9326937; Pkd1<tm1Hung>/Pkd1<tm1Hung> PMID:16400024; 1 more
- Pkd2 (polycystin 2, transient receptor potential cation channel): Pkd2<m1Btlr>/Pkd2<m1Btlr>
- Plvap (plasmalemma vesicle associated protein): Plvap<tm1.2Rvst>/Plvap<tm1.2Rvst> PMID:23237953
- Prdm16 (PR domain containing 16): Prdm16<csp1>/Prdm16<csp1> PMID:20007998
- Prrx1 (paired related homeobox 1): Prrx1<tm1Tex>/Prrx1<tm1Tex> PMID:7758948
- Relb (Relb proto-oncogene, NFKB subunit): Relb<tm1Brv>/Relb<tm1Brv> PMID:7834753
- Ret (ret proto-oncogene): Ret<tm1Mat>/Ret<tm1Mat> PMID:15340065
- Rfx6 (regulatory factor X, 6): Rfx6<tm1.1(EGFP/cre)Mger>/Rfx6<tm1.1(EGFP/cre)Mger> PMID:20148032
- Scarb2 (scavenger receptor class B, member 2): Scarb2<tm1Psa>/Scarb2<tm1Psa> PMID:12620969
- Slc35d1 (solute carrier family 35 (UDP-glucuronic acid/UDP-N-acetylgalactosamine dual transporter), member D1): Slc35d1<tm1Hko>/Slc35d1<tm1Hko> PMID:17952091
- Smad3 (SMAD family member 3): Smad3<tm1Par>/Smad3<tm1Par> PMID:9753318
- Sox18 (SRY (sex determining region Y)-box 18): Sox18<Ra-Op>/Sox18<+>
- Stk11 (serine/threonine kinase 11): Stk11<tm1.1Mlfr>/Stk11<+> PMID:16357136; Stk11<tm1Tpm>/Stk11<+> PMID:12218179
- Tcof1 (treacle ribosome biogenesis factor 1): Tcof1<tm1Mjd>/Tcof1<+> PMID:16938878
- Tlx2 (T cell leukemia, homeobox 2): Tlx2<tm1Sjk>/Tlx2<tm1Sjk> PMID:9176491; Tlx2<tm1Htno>/Tlx2<tm1Htno> PMID:9259577; Tlx2<tm1.1(cre)Rpk>/Tlx2<tm1.1(cre)Rpk> PMID:15803212
- Trp63 (transformation related protein 63): Trp63<tm2Brd>/Trp63<+> PMID:16107615
- Zeb1 (zinc finger E-box binding homeobox 1): Zeb1<Tw>/Zeb1<Tw> PMID:10669096
- Zfand2b (zinc finger, AN1 type domain 2B): Zfand2b<tm1Otin>/Zfand2b<tm1Otin> PMID:26692333

Further genes annotated to more specific terms (15):
bd, Bnc2, Cdkn1c, Celsr3, Dsg3, Eh, Foxd1, Foxf2, Glg1, Hoxa2, Hoxa5, Lmna, Otx1, Sim2, Sox9
